# dexniguldipine

Organism: Homo sapiens
Source: Probes & Drugs

Targets (13):
- ABCB1 (ATP binding cassette subfamily B member 1): inhibitor; cellular pActivity 6.43
- ABCB4 (ATP binding cassette subfamily B member 4): modulator
- ADORA1 (adenosine A1 receptor): biochemical pActivity 4.38
- ADORA3 (adenosine A3 receptor): antagonist; biochemical pActivity 5.7; cellular pActivity 5.72
- ADRA1A (adrenoceptor alpha 1A): biochemical pActivity 7.3
- ADRA1B (adrenoceptor alpha 1B): biochemical pActivity 7.3
- ADRA1D (adrenoceptor alpha 1D): biochemical pActivity 7.0
- ADRA2A (adrenoceptor alpha 2A): biochemical pActivity 6.05
- ADRA2B (adrenoceptor alpha 2B): biochemical pActivity 6.18
- ADRA2C (adrenoceptor alpha 2C): biochemical pActivity 6.35
- CACNA1C (calcium voltage-gated channel subunit alpha1 C): biochemical pActivity 7.13
- CACNA1D (calcium voltage-gated channel subunit alpha1 D): biochemical pActivity 7.13
- CACNA1S (calcium voltage-gated channel subunit alpha1 S): biochemical pActivity 7.13
